Organism: Drosophila melanogaster
Source: Alliance of Genome Resources curated wild-type expression

Genes expressed here (108):
- Rab2 (Rab2): (adult stage, in situ reporter) PMID:22844416
- Mip (Myoinhibiting peptide precursor): (adult stage, RNA in situ) PMID:26948873; (adult stage, immunohistochemistry) PMID:26948873
- tap (target of Poxn): (adult stage, in situ reporter) PMID:27385016
- for (foraging): (adult stage, in situ reporter) PMID:23284741
- Rab8 (Rab8): (adult stage, in situ reporter) PMID:22844416
- SerT (Serotonin transporter): (adult stage, immunohistochemistry) PMID:21314480
- Rab14 (Rab14): (adult stage, in situ reporter) PMID:22844416
- dysc (dyschronic): (adult stage, immunohistochemistry) PMID:22532808; (adult stage, in situ reporter) PMID:22532808
- Rab3 (Rab3): (adult stage, in situ reporter) PMID:22844416
- Rab10 (Rab10): (adult stage, in situ reporter) PMID:22844416
- homer (homer): (adult stage, immunohistochemistry) PMID:17460067
- sca (scabrous): (adult stage, in situ reporter) PMID:21499254
- Sytbeta (Synaptotagmin beta): (adult stage, in situ reporter)
- Ir93a (Ionotropic receptor 93a): (adult stage, in situ reporter)
- orb (oo18 RNA-binding protein): (pharate adult stage P15, in situ reporter) PMID:28674010; (pupal stage P6, in situ reporter) PMID:28674010
- Rab5 (Rab5): (adult stage, in situ reporter) PMID:22844416
- Ir76b (Ionotropic receptor 76b): (adult stage, in situ reporter); (adult stage, in situ reporter) PMID:27145030
- drpr (draper): (adult stage, immunohistochemistry) PMID:25369313; (adult stage, immunohistochemistry) PMID:19369546; 2 more
- Arc1 (Activity-regulated cytoskeleton associated protein 1): (adult stage, immunohistochemistry) PMID:17707655
- Rab35 (Rab35): (adult stage, in situ reporter) PMID:22844416
- RabX4 (RabX4): (adult stage, in situ reporter) PMID:22844416
- RabX1 (RabX1): (adult stage, in situ reporter) PMID:22844416
- Or88a (Odorant receptor 88a): (adult stage, in situ reporter) PMID:20551440
- Ir68a (Ionotropic receptor 68a): (adult stage, in situ reporter)
- Rab39 (Rab39): (adult stage, in situ reporter) PMID:22844416
- Rab18 (Rab18): (adult stage, in situ reporter) PMID:22844416
- bsk (basket): (adult stage, immunohistochemistry) PMID:20035736
- mir-let7 (let-7): (adult stage, in situ reporter) PMID:23160410
- Rab30 (Rab30): (adult stage, in situ reporter) PMID:22844416
- Rab6 (Rab6): (adult stage, in situ reporter) PMID:22844416
- Ca-alpha1T (Ca[2+]-channel protein alpha[[1]] subunit T): (adult stage, in situ reporter) PMID:26647714
- fru (fruitless): (adult stage, immunohistochemistry) PMID:24440391; (adult stage, in situ reporter) PMID:24440391; 1 more
- Mocs1 (Molybdenum cofactor synthesis 1): (adult stage, in situ reporter) PMID:30606245; (adult stage, RNA in situ) PMID:30606245
- Rdl (Resistant to dieldrin): (adult stage, in situ reporter) PMID:25732830; (adult stage, immunohistochemistry) PMID:18093529
- DAT (Dopamine transporter): (adult stage, in situ reporter)
- dnc (dunce): (adult stage, in situ reporter) PMID:28076795
- ced-6 (ced-6): (adult stage, immunohistochemistry) PMID:19369546
- stmA (stambha A): (adult stage, in situ reporter) PMID:19089787
- Hsp110 (Heat shock protein 110): (adult stage, in situ reporter)
- DCP2 (Decapping protein 2): (adult stage, in situ reporter) PMID:23300696
- Nrx-1 (Neurexin 1): (adult stage, immunohistochemistry) PMID:17498701
- dlg1 (discs large 1): (adult stage, in situ reporter); (adult stage, immunohistochemistry) PMID:18171947; 2 more
- bun (bunched): (adult stage, in situ reporter)
- hth (homothorax): (adult stage, immunohistochemistry) PMID:21801717; (pupal stage, immunohistochemistry) PMID:21801717
- PsGEF (Protostome-specific GEF): (adult stage, in situ reporter) PMID:19422675
- Tdc2 (Tyrosine decarboxylase 2): (adult stage, in situ reporter) PMID:19160504
- Pde11 (Phosphodiesterase 11): (adult stage, in situ reporter)
- scrib (scribble): (adult stage, immunohistochemistry) PMID:27263975; (adult stage, in situ reporter) PMID:27263975
- Rab26 (Rab26): (adult stage, in situ reporter) PMID:22844416
- Dh44 (Diuretic hormone 44): (adult stage, in situ reporter)
- Or67d (Odorant receptor 67d): (adult stage, in situ reporter) PMID:20551440
- per (period): (adult stage, in situ reporter) PMID:10842219
- CG1648 (uncharacterized protein): (adult stage, in situ reporter)
- sNPF-R (short neuropeptide F receptor): (adult stage, in situ reporter) PMID:22361394
- e (ebony): (adult stage, immunohistochemistry) PMID:19715698
- Appl (beta amyloid protein precursor-like): (adult stage, in situ reporter) PMID:26706888
- Rab11 (Rab11): (adult stage, in situ reporter) PMID:22844416
- Or65a (Odorant receptor 65a): (adult stage, in situ reporter) PMID:20551440
- Indy (I'm not dead yet): (adult stage, in situ reporter)
- pdm2 (POU domain protein 2): (adult stage, in situ reporter)
- alrm (astrocytic leucine-rich repeat molecule): (adult stage, in situ reporter) PMID:19369546
- Rab7 (Rab7): (adult stage, in situ reporter) PMID:22844416
- lncRNA:let7C (let-7 Complex): (adult stage, in situ reporter) PMID:23160410
- Gfrl (Glial cell line-derived neurotrophic family receptor-like): (adult stage, in situ reporter)
- Rab19 (Rab19): (adult stage, in situ reporter) PMID:22844416
- gb (genderblind): (adult stage, immunohistochemistry) PMID:18066061
- Ir94e (Ionotropic receptor 94e): (adult stage, in situ reporter)
- Or47a (Odorant receptor 47a): (adult stage, in situ reporter) PMID:10903570
- sNPF (short neuropeptide F precursor): (adult stage, in situ reporter) PMID:18803813; (adult stage, immunohistochemistry) PMID:18803813
- Rab1 (Rab1): (adult stage, in situ reporter) PMID:22844416
- nemy (no extended memory): (adult stage, in situ reporter) PMID:19064935
- Rab9 (Rab9): (adult stage, in situ reporter) PMID:22844416
- kcc (kazachoc): (adult stage, immunohistochemistry) PMID:16943550
- apt (apontic): (adult stage, in situ reporter) PMID:23447613; (adult stage, immunohistochemistry) PMID:23447613
- fkh (fork head): (adult stage, in situ reporter)
- Gr66a (Gustatory receptor 66a): (adult stage, in situ reporter) PMID:27145030
- Fas3 (Fasciclin 3): (adult stage, in situ reporter)
- Dop1R1 (Dopamine 1-like receptor 1): (adult stage, in situ reporter) PMID:27760793
- 14-3-3epsilon (14-3-3epsilon): (adult stage, in situ reporter)
- nompC (no mechanoreceptor potential C): (adult stage, in situ reporter)
- ChAT (Choline acetyltransferase): (adult stage, immunohistochemistry) PMID:11920702
- Frmd5 (FERM domain containing): (adult stage, in situ reporter) PMID:36206744
- DopEcR (Dopamine/Ecdysteroid receptor): (adult stage, in situ reporter) PMID:24130506
- Drep2 (DNA fragmentation factor-related protein 2): (adult stage, immunohistochemistry) PMID:25392983
- VGlut (Vesicular glutamate transporter): (adult stage, immunohistochemistry) PMID:18302156; (adult stage, in situ reporter) PMID:18302156
- tim (timeless): (adult stage, in situ reporter) PMID:10842219
- Rab23 (Rab23): (adult stage, in situ reporter) PMID:22844416; (adult stage, in situ reporter) PMID:22000105
- Tab2 (TAK1-associated binding protein 2): (adult stage, in situ reporter) PMID:19140035
- Octbeta3R (Octopamine beta3 receptor): (adult stage, in situ reporter) PMID:25743690
- Eaat2 (Excitatory amino acid transporter 2): (adult stage, in situ reporter) PMID:21484805
- aop (anterior open): (adult stage, in situ reporter)
- Dh31 (Diuretic hormone 31): (adult stage, in situ reporter) PMID:25455031
- Ent2 (Equilibrative nucleoside transporter 2): (adult stage, in situ reporter) PMID:20371825
- CG1640 (uncharacterized protein): (adult stage, in situ reporter)
- PICK1 (Protein interacting with C kinase 1): (adult stage, immunohistochemistry) PMID:19757495
- Ptp10D (Protein tyrosine phosphatase 10D): (adult stage, immunohistochemistry) PMID:17442824
- Rab21 (Rab21): (adult stage, in situ reporter) PMID:22844416
- Rab4 (Rab4): (adult stage, in situ reporter) PMID:22844416
- TyrR (Tyramine receptor): (adult stage, in situ reporter) PMID:25743690
- arm (armadillo): (adult stage, immunohistochemistry) PMID:24035392
- IA-2 (IA-2 protein tyrosine phosphatase): (adult stage, in situ reporter)
- RabX6 (RabX6): (adult stage, in situ reporter) PMID:22844416
- mir-210 (mir-210 stem loop): (adult stage, in situ reporter) PMID:30011269
- hep (hemipterous): (adult stage, immunohistochemistry) PMID:20035736
- esg (escargot): (adult stage, in situ reporter) PMID:17299758
- Or47b (Odorant receptor 47b): (adult stage, in situ reporter) PMID:20551440
- Slob (Slowpoke binding protein): (adult stage, in situ reporter) PMID:24133277
- SLC22A (SLC22A family member): (adult stage, immunohistochemistry) PMID:27146270

Further genes annotated to more specific terms (88):
Wnt5 Or71a Or59b Ir8a Or10a Ntan1 Ir31a AstA drl Sxl drk Or2a CG14207 Or82a VGAT Or22a Ms Hel89B Toll-7 Or46a Or69a Ir75d caps Or49a Or13a
Toll-6 Or43b hec Ir76a SIFa Or67c mGluR Or67b Or85a Or92a Or85d 5-HT2A Or43a Ten-m lz Ir41a Or7a Gr64b robo3 Or83c Mmp2 Or65c Or85f Or42b Ten-a
Gr5a Ir25a Or19b Or22b lncRNA:sphinx TkR99D ptc Or59c Or9a Or65b Or33b Gr64f Or33a brp Or56a Gr28a Or42a Ir40a Or23a Or67a Ir84a DIP-gamma Orco Or19a robo1
Ir64a Gr63a Or35a brv1 Nplp1 Gr21a Or85e Or33c Ir92a Or98a Tk Ir75a Or49b

Structure: adult antennal lobe
The adult antennal lobe is a bilaterally paired synaptic neuropil domain of the deutocerebrum lying in front of the protocerebral synaptic neuropil domains. It is divided into approximately 50 glomeruli and is clearly separated from adjacent neuropil domains by an extensive glial sheath. The two antennal lobes are connected by the antennal commissure and receive olfactory receptor neuron axons from the antennal nerve and subesophageal tract. It is also connected to the antennal lobe tracts and the broad root.
Identifier: FBbt:00007401
Synonyms: adult olfactory lobe; AL
Parent terms: is a antennal lobe; part of adult deutocerebrum
Child terms with annotated genes: adult antennal lobe glomerulus (98); antennal lobe hub (5)
